Factor: kle-2 (Condensin-2 complex subunit kle-2) (part 1 of 2)
Species: Caenorhabditis elegans
Database: GTRD 18.06
Method: at least one ChIP-seq meta-cluster of the factor in the promoter, -1000 to +100 bp from the transcription start site

Bound genes (3255):
F18H3.1, spn-4, F58D5.t1, F09G2.14, sup-9, pqn-41, K05C4.8, C37H5.15, zip-4, dnj-22, flwr-1, C01G10.7, F54E4.14, H27M09.5, 21ur-12468, Y37E3.29, lin-23, F32D8.14, F41H10.4, 21ur-10205, rom-5, nstp-10, rad-51, cogc-2, sec-12,
K05C4.2, apa-2, R05F9.14, oef-1, dnj-10, 21ur-8766, tomm-20, rrp-1, Y48B6A.23, ZK829.7, F12A10.8, Y71F9AL.21, mrrf-1, 21ur-12798, T28D9.11, cku-80, rps-21, Y32H12A.8, F22E12.10, 21ur-15419, LLC1.120, znf-207, F11A10.6, F25E5.1, Y110A7A.24,
cap-2, rars-1, smu-2, nduc-2, DY3.11, 21ur-12119, Y92H12BM.1, smc-3, rpb-11, K01G5.11, dhs-2, dld-1, tba-7, fbxb-88, F53F8.5, 21ur-12373, ZK1236.5, Y71G12B.30, T21B10.4, D1046.2, sel-5, T09B9.4, C26F1.14, R06F6.8, pdi-1,
C10H11.11, T23F11.10, 21ur-7899, hmg-1.2, rab-7, ssup-72, rpc-1, mnk-1, R53.11, T09B4.5, ent-2, K07C10.t1, K06A4.13, C51F7.4, elof-1, K09G1.1, pat-4, W02D3.4, Y48C3A.20, lin-42, ZC262.7, hum-5, hrpa-1, 21ur-14295, fcd-2,
linc-118, rpl-7, M02F4.t2, rgef-1, Y53F4B.9, vbh-1, F15G9.t1, C50B8.8, acl-2, mir-44, ZC404.17, D1037.1, str-93, daf-15, T16G1.18, dhhc-9, C29E4.13, vha-3, rpl-4, F53G12.12, Y55F3BR.19, M02D8.3, ZK795.2, sly-1, F28C10.3,
C29E6.11, Y53G8AM.8, dad-1, Y32B12B.2, rps-14, vang-1, syf-2, ceh-92, cdk-9, C34D10.1, D2021.5, coa-5, ribo-1, cec-3, T14F9.14, dap-1, W04A8.6, dnj-28, C05G5.8, F49E2.5, dyf-3, scyl-1, gly-9, rps-10, Y38F2AR.14,
C07A9.9, twf-2, his-1, ldp-1, swsn-3, vps-15, hsp-6, acin-1, C35B1.t1, abce-1, R07H5.13, mir-250, Y53C12A.3, mtm-3, T06E8.4, 21ur-8898, F37F2.4, C41D11.3, tin-9.1, prp-6, Y59A8B.24, F53F4.12, Y43F8C.t4, K08F11.6, T06G6.15,
nuo-1, hmbx-1, yju-2, mec-6, K06H7.2, Y55B1AR.2, C18A11.t1, swsn-6, C17H12.32, 21ur-692, islo-1, mrps-7, F28A12.7, eef-1B.2, dhhc-7, chaf-2, Y49F6B.8, clu-1, kin-10, R07E4.3, strm-1, Y50D7A.15, gcy-33, C29E4.12, 21ur-10334,
F56A8.3, fib-1, F56D5.4, klp-13, zip-1, F39H2.3, W03B1.9, madf-9, seip-1, acl-6, F43G6.3, unc-36, F40F8.11, T27F7.8, mir-2207, hda-1, K11D2.4, F44E7.9, eef-1A.2, ttc-7, W08E12.7, din-1, 21ur-7725, C43G2.t1, jkk-1,
unc-14, K04A8.16, M57.3, fbxa-90, F33H2.3, mtch-1, syd-2, 21ur-1359, F59C12.10, jmjd-1.2, ciao-2B, Y54F10BM.9, Y37E3.20, 21ur-14312, pdi-2, F22B5.11, cogc-4, rps-15, wrm-1, T01C3.2, mzt-1, F28D1.13, dib-1, srh-2, D2021.6,
C18B2.4, cyn-10, C18D4.6, rpl-11.2, ndua-1, AH9.7, clp-2, W02D9.2, T20F10.2, W05H7.1, lpd-7, F20D12.12, pqn-80, F38B7.16, cfim-1, C09E7.7, exos-4.1, tbg-1, M01F1.4, apm-3, grsp-1, hcp-1, aars-2, mrp-5, F54A3.5,
M01F1.9, mir-353, C17C3.22, F40F11.5, tin-9.2, nyn-2, cdh-1, Y55F3BR.17, rae-1, R12B2.10, mir-2213, 21ur-12859, C39E9.12, ptpn-22, R144.16, krr-1, Y38E10A.t1, F36D3.1, spd-2, mrt-2, icd-1, ctf-4, pph-5, T21G5.7, gclm-1,
rfc-4, C56E6.11, trmt-10A, 21ur-14023, F40F9.14, mex-1, nspc-17, vha-19, H40L08.1, C26E6.15, T27A1.1, F54D10.5, pcaf-1, Y57A10A.14, T04C12.16, nrde-2, rad-23, prp-8, K08F4.3, cdl-1, lin-38, pas-5, C53C7.t2, eif-3.B, srh-170,
Y97E10AR.6, arf-6, W02H5.2, K11D9.7, T28B11.14, eea-1, C27F2.9, T24B8.7, Y39B6A.13, F56D2.2, F52E10.8, cec-5, sut-6, 21ur-1815, tent-5, Y38E10A.31, B0454.21, mcm-6, rpl-37.1, slr-2, F46F3.6, F56C11.3, ain-1, rpl-3, K04B12.2,
Y41D4A.6, T01B7.11, D1069.3, E01A2.9, vps-26, C25A1.16, T05H10.1, K04F10.7, rpb-6, nhr-193, cpf-2, Y48A6B.3, T13F2.6, kars-1, glr-6, swsn-4, iff-1, abi-1, W03H9.2, nhr-23, slc-30A9, F44E5.3, F20H11.4, Y23H5A.9, lin-13,
T27A8.8, F35H12.1, T10B5.3, F47F6.13, K11H12.8, W04A8.2, spd-5, cdk-12, 21ur-2039, rsl-24D1, crn-1, cdc-48.2, puf-9, dnj-15, C14A11.9, fbxa-3, W03G11.19, hil-2, F28H6.4, C18A11.13, F25B4.4, C17H12.2, rrsr-1, cey-2, Y32G9A.13,
rab-8, csb-1, ccch-1, rsp-1, larp-5, Y34D9A.3, knl-3, slc-25A42, gpap-1, fbxc-33, C05D2.13, ngat-1, Y38A10A.10, C24H10.2, 21ur-3995, btf-1, fbxa-124, ZK863.10, ahsa-1, T22C1.1, hmgs-1, unc-103, 21ur-8870, taf-3, F56F3.11,
F13H8.2, C53C11.7, rpl-38, Y41D4A.4, W02B3.3, glb-31, evl-18, cox-14, dog-1, maph-1.1, C26D10.3, suco-1, F32B6.14, wrb-1, xpo-1, Y66D12A.10, rbm-39, smn-1, 21ur-5517, M79.11, K11H12.12, sop-3, mix-1, test-1, ZK1320.9,
Y37E3.27, let-7, F59F5.9, mir-53, T28B8.1, sti-1, ptr-22, M01H9.6, Y119D3B.25, 21ur-10291, C06E2.11, cox-10, penr-1, vps-2, cyk-4, 21ur-15024, gly-7, K12H4.5, dsh-2, F28C1.11, F53A2.9, Y43F8C.22, F36H1.13, nduf-2.2, nsun-1,
ahcy-1, com-1, scpr-1, C24F3.7, C36E8.11, prcc-1, Y57G11C.5, gyf-1, mir-253, Y48G1C.12, C24G6.12, snfc-5, calu-1, pigb-1, icp-1, nhr-64, baf-1, C46C2.12, rpl-5, W02H5.17, tkt-1, M88.10, F15G9.t2, sin-3, rps-11,
mir-8201, rsu-1, F53G12.16, Y37B11A.3, zipt-7.2, Y39A3CL.7, Y75B8A.7, sup-35, C02B4.8, F43C11.6, T21E3.2, akir-1, aptf-2, F56D12.t3, Y71F9AL.19, smgl-2, rps-29, pkhm-2, Y116A8C.50, vps-25, ZK795.3, K04G7.1, C09G9.1, madf-8, vha-15,
aspm-1, clec-53, cnnm-2, Y39A1A.21, F56D12.t2, F32A11.1, Y37A1B.332, cyb-1, F58A4.6, K07C5.2, hrpf-1, polk-1, Y38E10A.33, W06B11.7, F42G8.16, cyn-4, F57C7.7, C26E6.13, Y47D3A.14, F57C7.12, Y57A10A.40, F39G3.3, mrps-25, 21ur-6715, C04A11.t1,
C42D8.t1, rpl-26, srh-128, rps-27, mes-2, acs-13, rme-4, C03H5.5, mir-80, knl-2, asb-2, C52B9.16, cox-5B, mel-32, F38E11.25, B0454.5, F56C9.10, rpl-23A.2, citk-2, enee-1, otub-2, nefr-1, T04C12.24, F18A11.3, lgl-1,
adr-1, Y49F6B.16, dlc-1, F26A3.7, T23H2.3, T26A8.6, F25F2.1, R74.7, smc-5, ilkp-1, tcab-1, cic-1, T06E8.2, T06G6.13, rbc-2, Y55F3BR.13, ZC518.8, F36A2.9, mppb-1, Y105E8B.15, stc-1, K02A11.9, sec-16A.2, eif-3.D, snrp-40.1,
vps-28, ani-1, epn-1, vps-50, M7.15, tag-30, F08G12.3, klp-16, dbd-9, cdd-2, mcrs-1, his-72, ubxn-3, F37F2.2, F38A1.8, sms-3, T24B8.22, F13D11.14, nsph-1.2, algn-13, slc-25A32, F55A11.10, Y116F11A.3, spg-7, 21ur-6740,
mdt-9, ida-1, M01E5.3, mir-51, slc-36.1, 21ur-11529, let-754, ctf-8, Y52B11A.10, let-391, F22B5.4, sds-22, rnh-2, Y80D3A.15, pes-9, F29D10.6, C17C3.23, urm-1, chc-1, spd-1, Y111B2A.32, mrps-18C, C04G6.12, Y75B12B.16, alg-5,
sec-5, F13C5.2, rfc-1, Y38F2AL.8, snr-1, F08G2.13, ubc-3, snrp-3, F09E5.11, mcm-4, atg-9, rpl-15, F39H11.1, K04F10.1, usp-3, F01G4.4, C53A5.13, algn-6, unc-108, Y71H2AM.3, C37A5.t1, his-68, F34H10.7, F35A5.8, rsa-2,
mog-3, alh-9, 21ur-11063, efr-3, Y39B6A.5, pas-3, mboa-7, F28C6.11, plk-1, F26G1.1, lin-14, gid-7, sup-39, H13N06.9, H06I04.6, eif-2Balpha, glit-1, aak-2, M142.5, C30F12.2, zip-2, R06C1.10, maco-1, athp-1, mtr-4,
npp-22, ndub-8, ntl-2.1, set-16, supr-1, F59C6.18, cest-5.1, cel-1, wdr-5.3, vps-24, tbb-1, T02E1.9, lst-5, C47G2.6, ddx-46, dnbp-1, cogc-6, C14F11.14, F57B10.17, C17G1.9, W03G11.t1, rsp-6, pptr-2, zipt-9, C04E7.t1,
F02E9.5, F29F11.15, unc-62, F14B6.8, M163.19, dnj-9, tag-273, agt-2, F56B3.11, sas-5, ntl-4, hyl-2, W02F12.11, rpl-35A, kbp-1, Y75B8A.19, fipp-1, C15C8.5, npp-18, unc-112, teg-4, Y49F6B.2, sec-61.A, linc-48, K11H12.13,
panl-2, 21ur-13014, Y22D7AR.19, npr-23, ppm-2, C56C10.15, 21ur-1368, M02F4.t1, F19F10.11, hsd-2, ivns-1, T24A11.7, rpl-7A, bath-41, R151.12, F28C1.12, F27E11.6, K08F9.4, C29E6.13, M03D4.78, ergi-3, F54H12.9, vps-51, tofu-6, C30E1.9,
mek-1, snt-2, F02E9.1, T16G1.9, R148.5, K08F4.14, ndab-2, rpl-36A, Y82E9BR.28, sec-31, C42D8.14, rpb-8, rde-3, ccar-1, tba-2, his-37, 21ur-963, F29A7.3, Y74C9A.6, 21ur-14944, gob-1, E01B7.2, F59A6.11, nhx-5, T28D9.13,
mdt-22, linc-92, Y18H1A.9, B0524.6, ppfr-2, isp-1, dhhc-14, pqn-20, mif-3, nol-56, 21ur-7955, C55A6.10, ubc-25, rpl-32, nol-10, npp-13, arx-7, 21ur-12304, math-33, F38H4.16, hsp-16.41, twk-5, pif-1, dpsm-1, snr-2,
ehbp-1, F22B3.16, Y37E11AL.3, let-99, exos-8, Y53G8B.1, set-4, Y55F3AM.13, mbf-1, F54C9.16, zwl-1, met-1, cyk-3, F13C5.1, rbx-2, cab-1, cebp-2, T06E4.17, cls-2, riok-2, mes-6, Y119D3B.26, 21ur-2555, pmlr-1, thoc-5,
gsp-2, F55C10.8, atl-1, patr-1, haf-6, lpd-2, ceh-39, C02B4.13, 21ur-8796, C36E8.10, set-2, F55F10.1, mrpl-28, Y97E10C.1, tir-1, zfp-2, T14G11.1, 21ur-14318, ZK970.11, nath-10, madf-11, K10H10.11, cdk-1, 21ur-13550, hxk-3,
Y46E12BL.9, ZK1053.2, ccm-3, ZK1307.1, F35G2.3, unc-40, tts-2, ubc-18, miz-1, garr-1, F20D1.13, ubc-12, pir-1, 21ur-8889, C16D9.11, pdtf-1, Y48A6C.4, F40B5.2, rsp-2, vamp-8, Y46E12BL.2, hpo-29, R06F6.12, Y67D8A.7, wwp-1,
lsm-5, C05B10.19, Y106G6E.7, F42C5.16, hrpk-1, natc-1, Y62F5A.12, prel-3, F17E5.2, vps-72, ech-2, 21ur-9674, eif-2Bgamma, rbr-2, sup-6, prp-19, hlh-11, cey-4, cdc-6, C03H5.3, eif-3.E, pqn-70, vha-16, T03F7.8, 21ur-13138,
Y34B4A.15, npp-8, hex-3, Y116A8C.9, utp-20, F56B3.3, F02E9.3, ral-1, C24G6.10, C23G10.7, F36A2.7, ets-6, tads-1, mir-74, 21ur-10079, F26E4.14, rps-20, R04E5.8, fzy-1, C25A11.10, 21ur-2072, C15C6.5, ppk-3, W06H8.14, D2005.4,
rps-23, memb-2, 21ur-9650, rsd-3, ari-1.4, tag-77, cisd-3.2, T25C12.8, fntb-1, T04C10.8, dli-1, F09E5.22, mib-1, T26C11.10, egg-5, R04F11.2, rpl-39, cyn-7, eif-2Bbeta, 21ur-14025, wht-3, W03G11.17, F27E11.t1, F55A3.7, ZK1127.5,
C34B7.1, acs-4, dnsn-1, Y25C1A.8, ent-6, R13A5.7, mep-1, fbxb-85, 21ur-14207, fcho-1, F56A8.10, cmtr-1, T03D3.5, ZC506.1, Y38C1AA.1, B0348.10, tbc-14, tram-1, mrpl-11, B0454.26, 21ur-15064, vha-12, melo-2, dcp-66, rps-6,
atp-5, his-2, spe-6, rpl-41.2, eco-1, csn-1, bmk-1, mog-4, mrpl-40, uaf-2, lst-6, ztf-7, tsr-2, plp-1, sucl-2, phf-14, F20D12.10, R10D12.13, trap-3, Y82E9BR.19, lgg-1, C09H10.11, mir-58.1, 21ur-7304, swsn-9,
F58G1.2, Y75B8A.18, asd-1, aakb-2, Y53F4B.54, ash-2, smu-1, tag-325, vnut-1, 21ur-7869, R12E2.13, F53B3.12, act-1, fbxl-3, C39F7.5, rnp-6, 21ur-42, picd-1, Y82E9BR.30, T28F2.2, pbs-1, 21ur-12945, nsf-1, smrd-1, C54D10.10,
kin-1, lin-5, ubh-4, 21ur-6138, mrps-24, pri-1, B0250.15, dnj-19, Y67D2.5, Y15E3A.8, Y71H2AM.20, C27C12.4, ulp-2, cert-1, icd-2, wac-1.1, K07D4.2, H14E04.8, mir-43, F55A11.11, plrg-1, H41C03.3, T04A8.8, jun-1, R08C7.16,
Y65B4A.8, pold-1, F59E12.14, mab-10, use-1, evl-14, knl-1, 21ur-7825, ttc-4, F08G2.5, Y77E11A.12, F47F6.15, Y51H7BM.2, Y44A6C.1, H06I04.9, ZK643.5, F09E5.18, F10G7.9, Y71H2AM.6, 21ur-150, F38E11.9, spe-17, cnk-1, K04F10.3, bag-1,
zfp-1, Y51H4A.939, F10E7.12, unc-23, taf-8, T19E7.22, spo-11, Y105C5B.19, F29B9.11, hsp-90, rps-3, K07A9.6, VC5.2, mir-65, rpr-1, C35D10.18, Y82E9BR.t1, 21ur-6204, K05C4.7, 21ur-1030, mev-1, F22E12.9, maa-1, Y51H7C.7, ivph-3,
nmad-1, uggt-1, nduf-11, capg-1, C01A2.1, his-59, Y67D8A.6, Y53C10A.20, mbk-1, usp-48, rpl-37A, T22C1.17, sna-3, Y39E4B.10, F13H6.22, 21ur-12279, cash-1, Y54G11A.17, rbg-3, snpc-3.4, Y71A12B.31, lhgd-1, linc-1, B0511.17, kel-3,
pig-1, F13D12.3, R02F2.7, C38C6.t1, col-52, 21ur-5629, C53C7.t1, F22G12.4, mdt-26, 21ur-16, lin-9, T14F9.12, 21ur-14718, slmp-1, phip-1, T06C12.16, enu-3.1, cdk-5, nud-1, hat-1, ubc-20, T09B4.t2, rpn-12, orc-5, car-1,
21ur-4914, F58B3.6, F22E5.9, mog-5, C46F11.4, cct-6, Y53H1C.3, hsp-110, sqv-3, 21ur-10547, orc-3, F26F2.7, metl-17, hyls-1, F15G9.8, W05H9.4, T01B4.3, W03F8.4, ZK617.8, Y34B4A.7, C45B11.8, sike-1, Y32G9A.2, stip-1, ZK524.4,
21ur-6681, F57G8.t3, ZK686.2, W09C5.1, C03A3.2, C14B9.15, C52E4.14, eas-1, Y24D9A.10, C45G9.11, F28C1.1, F09E5.3, cyn-15, pfd-1, cdt-1, F31F7.6, Y48G10A.1, rsr-1, F49B2.8, F30A10.9, F29C4.12, K07D4.1, ced-7, paqr-1, Y43F8B.2,
F44E2.8, F13D11.9, dnc-1, C23H4.10, nprt-1, K02E2.11, pho-11, 21ur-6144, ubr-4, 21ur-9015, D1046.6, F20D1.15, M04B2.11, chaf-1, dnj-23, 21ur-3838, rsf-1, T06E8.6, Y71G12B.35, melo-1, cup-14, mtx-1, F22F1.t7, Y24F12A.1, bcat-1,
C25A1.17, efl-1, clh-5, mel-46, Y94H6A.3, tbb-2, rps-27A, 21ur-6279, mam-2, T04C12.18, mtss-1, ruvb-1, bub-1, F23H11.5, apb-1, H14E04.6, pdhb-1, gsr-1, hel-1, zhit-1, F22F1.3, hil-3, C07E3.15, Y39A3CL.13, attf-3,
C42D4.18, rps-15A, mab-20, fkb-1, aipl-1, nit-1, intk-1, ccr-4, 21ur-6651, rom-4, spex-2, W01D2.9, rsp-3, fbxc-44, 21ur-1645, eelo-2, ZK970.10, rab-1, zfr-1, R01B10.7, rsp-7, Y48G10A.2, C15C7.12, F38H4.15, C03A3.1,
ostf-4, W06H8.9, usp-46, taf-6.2, T24H10.11, F59C12.4, myrf-2, mut-15, C08F8.13, C27C12.1, K04B12.8, mrpl-55, mtm-9, T24H10.1, rmh-2, D1007.20, 21ur-9639, H14E04.2, epg-7, spat-3, T25D1.3, nhr-217, lin-61, M01G5.1, B0244.14,
Y59A8B.12, C16H3.3, gmps-1, popl-1, lbp-9, Y50D4C.5, exo-1, cct-8, skih-2, 21ur-13226, mir-2218.1, usp-4, T28B11.18, dpl-1, F13D11.7, M04B2.12, rpl-29, E02D9.1, usp28, madd-3, 21ur-12499, tif-1A, cyn-5, cpf-1, 21ur-1471,
F09E5.8, lelo-4, rpl-9, smi-1, Y38E10A.30, F46C8.1, mig-5, npp-27, W01H2.11, rbm-3.2, C36A4.12, adm-2, abcf-2, Y50D4C.10, mdh-2, kup-1, idpc-1, mmab-1, rpt-1, mcd-1, tsfm-1, sep-1, W03F9.1, R07H5.12, sax-2,
F13B12.1, R148.3, mrpl-17, grk-1, ZK829.13, H14A12.3, 21ur-10014, imp-2, unc-85, sas-4, cdc-73, F54A3.7, mir-90, Y51H7C.3, alg-1, cye-1, cor-1, mir-73, T22C1.12, Y39B6A.75, ndua-13, Y18D10A.4, F22E5.21, ttll-4, M03C11.3,
srpa-68, mff-2, tos-1, psf-2, ZK593.14, C29A12.1, F16B12.6, rpl-24, F57A10.2, Y48B6A.21, C49G7.14, tex-2, F22B5.12, T27E7.10, rike-1, rpn-1, T20F7.1, linc-27, T28B11.17, T24B8.21, 21ur-15008, eaf-1, asd-2, mrps-16, ipla-6,
pkc-3, nipa-1, DY3.8, Y43F8B.1, smg-2, meic-1, vhp-1, lin-28, syp-4, srh-89, R106.8, ave-1, Y54G2A.58, F54C9.14, mdf-2, rbm-3.1, vha-9, Y53F4B.47, fipr-17, otub-1, arrd-21, vps-37, unc-94, set-18, F38E9.8,
dbt-1, F54E4.17, gsox-1, cars-1, ser-4, atf-6, ubq-1, F53G2.10, sms-2, C34G6.13, famh-136, spgt-1, 21ur-7216, C09E7.4, tag-281, C24H11.2, mir-8192, F58G1.11, srg-14, micu-1, R04D3.t2, snpc-1.1, C24H11.13, 21ur-13808, F17H10.1,
hmgr-1, B0361.11, D2024.4, F31B9.3, rps-4, ubr-5, smg-8, Y46G5A.18, ran-3, spop-1, M28.13, srpr-1.1, R107.5, ppm-1.G, C37C3.16, F13H6.6, scc-2, W07E6.5, spcs-2, 21ur-2243, linc-153, rps-28, tag-65, T20D4.13, mir-42,
sop-2, F54A3.10, D1046.11, znf-598, F25H2.4, cox-5A, adk-1, his-3, C27D6.14, 21ur-7722, ran-4, Y37E11AL.13, F25H2.15, vps-39, C47G2.4, mrpl-39, imb-1, Y37A1B.337, 21ur-12138, F11C1.1, F13G3.7, cdt-2, catp-6, F31F7.5, ecps-1,
C54E4.10, vpr-1, C32D5.11, mesp-1, W09B6.4, C43G2.25, rsa-1, T28B11.1, C50E3.5, phb-2, B0035.15, T22C1.5, R53.9, K07C10.6, sta-1, npp-7, F44B9.11, mir-8186.2, F10E9.7, D1046.t1, unc-37, zipt-1, epg-4, mars-1, inf-1,
tasp-1, 21ur-12378, clic-1, erm-1, Y48G8AL.17, F44E7.5, C34C12.8, sam-4, ogt-1, T25G3.3, rpt-4, bir-2, C14B9.10, mtg-1, C08H9.16, 21ur-7809, C17H12.10, citk-1, wshc-2, F56H11.11, linc-18, ZK994.7, mtm-5, Y57A10A.13, let-858,
pab-1, mrpl-2, VB0393L.2, trm-2A, F47D12.9, ego-2, sec-15, acy-3, dlat-2, F33C8.7, tin-13, F29D10.7, R11H6.2, C37C3.2, C33G3.t2, sup-37, F27C1.2, 21ur-14492, B0350.80, klp-19, ufd-3, C17H12.35, F54E4.5, tag-294, 21ur-13102,
gtsf-1, W05H12.4, ymel-1, ddx-35, rpb-12, spt-16, dhs-11, 21ur-9399, 21ur-842, unc-50, Y17G9B.5, Y71A12B.30, trpp-10, 21ur-12807, rps-13, R12B2.7, W08E3.4, nhr-49, bub-3, Y38A10A.8, Y55F3AR.2, C49A9.10, ima-2, rbm-12, micu-3
